Organism: Danio rerio
Source: Gene Ontology annotations
Aspect: cellular component
Evidence codes: IBA biological aspect of ancestor; IEA electronic annotation

Genes annotated directly (5):
- ccz1 (CCZ1 vacuolar protein trafficking and biogenesis associated): part of, IEA; IBA
- mon1ba (MON1 secretory trafficking family member Ba): part of, IBA
- rmc1: part of, IEA
- mon1bb (MON1 secretory trafficking family member Bb): part of, IBA
- mon1a (MON1 secretory trafficking family member A): part of, IBA

GO term: Mon1-Ccz1 complex
A protein complex that functions as a guanine nucleotide exchange factor (GEF) and converts Rab-GDP to Rab-GTP. In S. cerevisiae, this complex consists of at least Mon1 and Ccz1, and serves as a GEF for the Rab Ypt7p.
Identifier: GO:0035658
Parent terms: is a guanyl-nucleotide exchange factor complex; part of late endosome
